ZNF576 (zinc finger protein 576)
Homo sapiens, ChEA3 tissue library, endocrine glands

Content: genes co-expressed with the factor in samples of this tissue

Co-expressed genes (300):
TNNT2, ACOXL, BST1, KHDC1, EIF3EP2, FAM27E3, PDSS2, CIART, ADAM3A, RHOXF2, DDX50P1, CLVS1, CLSPN, ZNF212, BRIP1, ING2, PLEKHS1, FBXW12, ZNF157, HCN1, ATP8B5P, RP11-805L22.2, GPATCH11, ISLR2, RP11-510I6.2,
RPL12P26, CIBAR1P2, NOL9, KIAA1210, CEP112, GSG1, C1orf146, AC005077.7, AC005740.3, TECRP1, LHX9, NR2E1, MARCKSL1P2, RPP21, RPL12P7, RP11-465I4.3, NPHS2, TTLL9, NPM3, PRR7, PLPPR2, PINLYP, PLPPR4, AC013262.1, RPL31P50,
RP11-603K19.1, C12orf43, NCF4, FAR2P3, SLC8B1, PARP11, MALRD1, EIF4BP2, NR1I3, NAGK, ZC3H12D, CREG2, RP11-169L17.3, PCDHGA5, PDZD7, UGT1A1, ZNF260, GALNTL5, PLAC9, SLC35B4, RNF121, SFXN1, RPH3A, KCNAB3, BRD4,
RP11-153I24.5, SLC68A1, AARS2, FARSB, SERAC1, RPL7P9, FCN1, RP11-646D13.1, HEATR5B, KLHDC8B, MICB, TECR, CNTLN, CDYL, SLIRP-OT1, INPP5E, HSD17B7, POLR1D, CFAP206, RPL10P3, GNG7, ACSM2B, PAEP, PARPBP, FAM227B,
FFAR2, CATSPERB, IGFLR1, GS1-184P14.2, SPATA32, FAM86DP, STOML1, GPR82, CCL15, ATP1B2, AGMO, SLC9A4, QPCTL, NALCN, MNS1, LIN28B, LRAT, RPL34P31, MYO3B, BCORP1, MS4A7, GCSH, RP11-44M6.3, WFDC8, TENT4B,
ANKS3, SLC60A1, SPECC1L-ADORA2A, GCSHP5, ZNF8, SLC35F1, ARFRP1, C20orf144, TRIM39, FBXL12, CYP8B1, P2RX5-TAX1BP3, NIFKP4, ZNF540, STRN, FANCC, ZNF570, AJUBA, HVCN1, PLA2G4E, CDH7, TMEM119, CTC-479C5.12, ZNF724, RPL12P1,
NDUFA10, ZNF268, APBA2, DCLRE1C, ZNF674, MECR, DNAH17, RP11-77I22.4, IQANK1, THAP9, KLF8, LRRIQ1, ZNF876P, PFAS, NUP43, CMBL, TMEM138, GP2, AC007679.1, ITGAD, SCNM1, SHOX, GRM6, CFAP299, RP11-449H3.3,
HACD1, BCL11A, LZTS2, UTP6, CDH18, RP11-333E13.4, CD27, HAX1, MIDEAS, RP11-621K7.1, RPL34P27, DGKB, ZCCHC9, INSYN1, DTD2, SLC36A3, PPP1R27, NTAN1, DFFA, SRARP, PPIAP11, TYW2, NME6, IRAK1BP1, LYPD3,
TERF2, MTBP, SNX11, AC136289.1, DRC9, ATP5MC2, TTLL7, CSF3R, WNT2B, RPP14, FASTKD1, ATAD3C, SLC44A5, LETM2, ZNF880, MKNK1, ISG20, AL049794.1, DDIAS, RNASEK, RNF220, RBM48, ZNF66, RP11-331G2.6, RP4-569D19.5,
TRMT2B, KCNE3, Z97634.3, ZYG11A, VWA5B1, LIPH, AACS, MTHFD2P1, RP11-354K4.1, MORN3, RNASEK-C17orf49, PIGBOS1, EXPH5, MARCHF8, ATP6V0A2, CASP2, LRFN3, MYADML, DDX10, SPTLC1, SRD5A3, LRRC34, PSPN, GPR85, HEATR3,
RDH13, NUDT7, SPPL3, TMEM169, ATP5MJ, HSD17B1, CYP2B6, TUBGCP4, SLITRK2, BCDIN3D, NBEAP1, CHCHD1, PACS2, RP5-928E24.4, COX19, LNX2, SNAP29, MSH5, RAD54L2, PDLIM2, NUDT21, PIF1, UBE2N, H2BC26, TTC39C,
TJP1, IGF2BP3, SAG, CORO2A, RSF1, POLR1C, XPNPEP3, NIPAL1, LOXL3, ZSCAN25, ARLN, NPM1P40, HACE1, ZNF500, RPL7P23, CASS4, TANGO2, KLHL6, MED22, CCDC141, CTD-2192J16.17, TTC34, FOXP2, PSPH, ALKBH6
